GO0015701 bicarbonate transport
Homo sapiens, miEAA, miRWalk GO mature

microRNAs (27):
hsa-miR-142-3p, hsa-miR-26a-5p, hsa-miR-132-3p, hsa-miR-374b-5p, hsa-miR-455-3p, hsa-miR-484, hsa-miR-16-5p, hsa-miR-34a-5p, hsa-miR-9-5p, hsa-miR-124-3p, hsa-miR-1-3p, hsa-miR-25-3p, hsa-let-7b-5p, hsa-miR-335-5p, hsa-miR-26b-5p, hsa-miR-320a-3p, hsa-let-7e-5p, hsa-miR-615-3p, hsa-miR-148b-3p, hsa-miR-19b-3p, hsa-miR-18a-5p, hsa-miR-98-5p, hsa-miR-92a-3p, hsa-miR-103a-3p, hsa-miR-99b-3p,
hsa-miR-192-5p, hsa-miR-30a-5p
